Organism: Xenopus laevis
Source: Gene Ontology annotations
Aspect: biological process
Evidence codes: IEA electronic annotation; ISS sequence or structural similarity

Genes annotated directly (6):
- bora.S (bora, aurora kinase A activator S homeolog): acts upstream of or within, ISS
- gnai1.S (guanine nucleotide binding protein (G protein), alpha inhibiting activity polypeptide 1 S homeolog): acts upstream of or within, ISS
- tpx2.S (TPX2, microtubule-associated S homeolog): acts upstream of or within, IEA
- dctn1.L (dynactin subunit 1 L homeolog): acts upstream of or within, ISS
- tpx2.L (TPX2, microtubule-associated L homeolog): acts upstream of or within, IEA
- dph2.L (diphthamide biosynthesis 2 L homeolog): acts upstream of or within, IEA

Further genes annotated to more specific terms (1):
tpr.S

GO term: regulation of mitotic spindle organization
Any process that modulates the rate, frequency or extent of the assembly, arrangement of constituent parts, or disassembly of the microtubule spindle during a mitotic cell cycle.
Identifier: GO:0060236
Synonyms: regulation of mitotic spindle organisation
Parent terms: is a regulation of spindle organization
Regulates: regulates mitotic spindle organization
Child terms with annotated genes: regulation of mitotic spindle assembly (1)
